Organism: Homo sapiens
Source: Enrichr library Rare Diseases GeneRIF Gene Lists
Set type: genes associated with a disease
Resource: https://www.ncbi.nlm.nih.gov/gene/about-generif

Genes (61):
AKT1, ATP1A1, AXL, BAG3, BST2, CD209, CLEC4M, CTSB, CTSL, EXT1, FUT3, HAVCR1, HMOX1, HSPA5, IFIH1, IFNL1, ILF3, IPO5, ISG15, ITCH, JUN, KEAP1, KIR2DL1, KIR2DL2, KIR2DL3,
KIR2DL4, KIR2DL5A, KIR2DL5B, KIR2DP1, KIR2DS1, KIR2DS2, KIR2DS3, KIR2DS4, KIR2DS5, KIR3DL1, KIR3DL2, KIR3DL3, KIR3DP1, KIR3DS1, LGALS1, MERTK, MIR1246, MIR196B, MIR320A, NEDD4, NPC1, NPC2, PAX5, PRKRA, RAC1,
RIGI, RILP, STAT1, TMPRSS2, TPCN1, TPCN2, TRIM6, TSG101, TYRO3, VWF, WWP1

Gene list: Ebola virus disease
